TSPAN6
Homo sapiens, miEAA, NPInter mature

microRNAs (15):
- hsa-miR-4277
- hsa-miR-891b
- hsa-miR-532-3p
- hsa-miR-340-5p
- hsa-miR-142-3p
- hsa-miR-766-3p
- hsa-miR-130a-3p
- hsa-miR-205-5p
- hsa-miR-576-3p
- hsa-miR-374b-3p
- hsa-miR-346
- hsa-miR-3144-3p
- hsa-miR-223-3p
- hsa-miR-454-3p
- hsa-miR-513a-3p
